Gene list: regulation of heterochromatin formation
Species: Homo sapiens
Database: Harmonizome dataset GO Biological Process Annotations 2023
Description: Any process that modulates the frequency, rate, extent or location of heterochromatin formation. (Gene Ontology, GO_0031445)
Link: http://amigo.geneontology.org/amigo/term/GO_0031445
Set type: biological process
Association: gene-biological process associations from curated gene annotations
Measurement: association by literature curation

Genes (8):
L3MBTL3 SIN3A KDM1A BAZ1A MACROH2A1 SAMD1 TPR CDK2
